# indole glucosinolate metabolic process

Organism: Arabidopsis thaliana
Source: Gene Ontology annotations
Aspect: biological process
Evidence codes: IBA biological aspect of ancestor; IDA direct assay; IMP mutant phenotype

The chemical reactions and pathways resulting in the formation of indole glucosinolates. Glucosinolates are sulfur-containing compounds that have a common structure linked to an R group derived from tryptophan; indoles are biologically active substances based on 2,3-benzopyrrole, formed during the catabolism of tryptophan.

Genes annotated directly (7):
- CYP91A2 (cytochrome P450, family 91, subfamily A, polypeptide 2): acts upstream of or within, IDA PMID:21317374 | involved in, IBA
- IGMT1 (O-methyltransferase family protein): acts upstream of or within, IDA PMID:21317374
- CYP81F3 (cytochrome P450, family 81, subfamily F, polypeptide 3): acts upstream of or within, IDA PMID:21317374 | involved in, IBA
- PYK10 (Glycosyl hydrolase superfamily protein): acts upstream of or within, IDA PMID:27612205
- IGMT2 (O-methyltransferase family protein): acts upstream of or within, IDA PMID:21317374
- CYP81F2 (cytochrome P450, family 81, subfamily F, polypeptide 2): acts upstream of or within, IMP PMID:19293369 | involved in, IBA
- CYP81F4 (cytochrome P450, family 81, subfamily F, polypeptide 4): acts upstream of or within, IDA PMID:21317374 | involved in, IBA

Further genes annotated to more specific terms (13):
- ATB' GAMMA (Protein phosphatase 2A regulatory B subunit family protein)
- PEN2
- IGMT5 (O-methyltransferase family protein)
- CAD1
- PEN3
- MYB51 (myb domain protein 51)
- CYP83B1 (cytochrome P450, family 83, subfamily B, polypeptide 1)
- AT5G44585 (uncharacterized protein)
- GSTU13 (glutathione S-transferase tau 13)
- WRKY70 (WRKY DNA-binding protein 70)
- MYB34 (myb domain protein 34)
- AT4G08850 (Leucine-rich repeat receptor-like protein kinase family protein)
- MYC2 (Basic helix-loop-helix (bHLH) DNA-binding family protein)

Identifier: GO:0042343
Synonyms: indole glucosinolate metabolism
Parent terms: is a glucosinolate metabolic process; is a indole-containing compound metabolic process
Child terms with annotated genes: indole glucosinolate biosynthetic process (10); indole glucosinolate catabolic process (5)
